Disease: leukocyte adhesion deficiency 1
Species: Xenopus laevis
Database: Alliance of Genome Resources disease annotations
Description: A leukocyte adhesion deficiency that has material basis in mutation of the ITGB2 gene on chromosome 21q22.3.
Identifier: DOID:0110910
Synonyms: LAD; LAD1; leukocyte adhesion deficiency type 1; leukocyte adhesion deficiency, type I; LFA1 immunodeficiency; lymphocyte function-associated antigen 1 immunodeficiency
Parent terms: is a leukocyte adhesion deficiency
Evidence codes: IEA electronic annotation

Associated genes (2):
- fermt3.L (FERM domain containing kindlin 3 L homeolog): implicated via orthology, IEA based on FERMT3 (Hsa)
- itgb2.L (integrin subunit beta 2 L homeolog): implicated via orthology, IEA based on ITGB2 (Hsa)
